Organism: Rattus norvegicus
Source: Rat Genome Database disease ontology annotations
Evidence codes: IAGP association of genotype and phenotype; ISO sequence orthology

Genes annotated directly (20):
- Flvcr1 (FLVCR choline and heme transporter 1): ISO from ClinVar PMID:25741868
- Trpm1 (transient receptor potential cation channel, subfamily M, member 1): ISO from CTD; ISO from ClinVar PMID:17576681; ISO PMID:19878917; 2 more
- Cacna1f (calcium voltage-gated channel subunit alpha1 F): IAGP PMID:18246026; ISO from CTD; ISO from ClinVar PMID:10900517; 1 more
- Nlrp9 (NLR family, pyrin domain containing 9): ISO from ClinVar PMID:25741868
- Cabp4 (calcium binding protein 4): ISO from ClinVar PMID:25741868
- Rlbp1 (retinaldehyde binding protein 1): ISO from ClinVar PMID:25741868
- Gpr179 (G protein-coupled receptor 179): ISO from CTD; ISO from ClinVar PMID:22325361
- Pde6b (phosphodiesterase 6B): ISO from ClinVar PMID:28492532; ISO from CTD PMID:8075643
- Ush2a (usherin): ISO from ClinVar PMID:10729113
- Wdr19 (WD repeat domain 19): ISO from ClinVar PMID:23683095
- Sag (S-antigen visual arrestin): ISO from CTD PMID:7670478
- Trpv3 (transient receptor potential cation channel, subfamily V, member 3): ISO PMID:19878917
- Abca4 (ATP binding cassette subfamily A member 4): ISO from ClinVar PMID:12515255
- Rpgr (retinitis pigmentosa GTPase regulator): ISO from ClinVar
- Nyx (nyctalopin): ISO from CTD; ISO from ClinVar PMID:25307992
- Grm6 (glutamate metabotropic receptor 6): ISO from CTD; ISO from ClinVar PMID:15781871
- Cacna1f csnb: IAGP PMID:18246026
- Rpe65 (retinoid isomerohydrolase RPE65): ISO from ClinVar PMID:18539930
- Grk1 (G protein-coupled receptor kinase 1): ISO from ClinVar PMID:30718709
- Rho (rhodopsin): ISO from CTD PMID:8358437

Genes annotated directly: ISO from CTD (4):
Gnat1, Gnb3, Lrit3, Slc24a1

Further genes annotated to more specific terms (3):
- Gucy2e (guanylate cyclase 2E)
- Rims2 (regulating synaptic membrane exocytosis 2)
- Cep78 (centrosomal protein 78)

Disease: congenital stationary night blindness
A hereditary night blindness that is characterized by hemeralopia with a moderate loss of visual acuity and caused by defective photoreceptor-to-bipolar cell signaling with common ERG findings of reduced or absent b-waves and generally normal a-waves.
Identifier: DOID:0050534
Synonyms: congenital essential nyctalopia; congenital stationary night blindness, type 1; hemeralopia-myopia
Parent terms: is a physical disorder; is a myopia; is a hereditary night blindness
Child terms with annotated genes: Oguchi disease-1 (1); Oguchi disease-2 (2); congenital stationary night blindness 1G (1); congenital stationary night blindness autosomal dominant 3 (1); congenital stationary night blindness autosomal dominant 1 (1); congenital stationary night blindness autosomal dominant 2 (2); congenital stationary night blindness 1F (1); congenital stationary night blindness 1B (2); congenital stationary night blindness 1H (1); congenital stationary night blindness 1C (5); congenital stationary night blindness 1D (1); congenital stationary night blindness 1E (1); congenital stationary night blindness 1A (1); congenital stationary night blindness 2A (1); Congenital Stationary Night Blindness 2B (2); Congenital Stationary Night Blindness 1I (1)
